# SNU-C1

Organism: Homo sapiens
Source: Harmonizome dataset COSMIC Cell Line Gene CNV Profiles
Set type: cell line
Association: gene-cell line associations by copy number variation of gene across cell lines
Measurement: copy number variation by microarray

disease: adenocarcinoma colon primary) (Cell Line Ontology, CLO_0009103)

High copy number (6):
- PDHX (pyruvate dehydrogenase complex component X)
- MIR1343 (microRNA 1343)
- APIP (APAF1 interacting protein)
- SLC1A2 (solute carrier family 1 member 2)
- CD44 (CD44 molecule (IN blood group))
- TCIM (transcriptional and immune response regulator)

Low copy number (19):
ARL14EPL, LVRN, FEM1C, AP3S1, TICAM2, CDO1, TMED7, COMMD10, TMED7-TICAM2, ATG12, CCDC112, TRIM36, PGGT1B, KCNN2, MIR605, UGT2B28, PRKN, MACROD2-AS1, CES1P1
